Set: Ectoplasm
Species: Homo sapiens
Database: Enrichr library Jensen COMPARTMENTS
Set type: proteins located in a subcellular compartment
Resource: http://compartments.jensenlab.org/

Genes (104):
- OCLN (occludin)
- GOPC (golgi associated PDZ and coiled-coil motif containing)
- RUNX1T1 (RUNX1 partner transcriptional co-repressor 1)
- ABCC5 (ATP binding cassette subfamily C member 5)
- CLDN11 (claudin 11)
- CYP21A2 (cytochrome P450 family 21 subfamily A member 2)
- GABBR2 (gamma-aminobutyric acid type B receptor subunit 2)
- RAET1E (retinoic acid early transcript 1E)
- GSN (gelsolin)
- VCL (vinculin)
- F11R (F11 receptor)
- PIGA (phosphatidylinositol glycan anchor biosynthesis class A)
- MARVELD2 (MARVEL domain containing 2)
- CNN2 (calponin 2)
- SLC4A1 (solute carrier family 4 member 1 (Diego blood group))
- EPB41L2 (erythrocyte membrane protein band 4.1 like 2)
- CLDN1 (claudin 1)
- AMH (anti-Mullerian hormone)
- ESPN (espin)
- FSCN1 (fascin actin-bundling protein 1)
- DSC2 (desmocollin 2)
- C19orf48P (chromosome 19 open reading frame 48, pseudogene)
- NECTIN2 (nectin cell adhesion molecule 2)
- PATJ (PATJ crumbs cell polarity complex component)
- FMN1 (formin 1)
- PIP5K1C (phosphatidylinositol-4-phosphate 5-kinase type 1 gamma)
- JAM2 (junctional adhesion molecule 2)
- RHOB (ras homolog family member B)
- KLHL2 (kelch like family member 2)
- PTK2B (protein tyrosine kinase 2 beta)
- DMRT1 (doublesex and mab-3 related transcription factor 1)
- TGFB3 (transforming growth factor beta 3)
- DBT (dihydrolipoamide branched chain transacylase E2)
- PWAR5 (Prader Willi/Angelman region RNA 5)
- MTM1 (myotubularin 1)
- RN7SL1 (RNA component of signal recognition particle 7SL1)
- SDC4 (syndecan 4)
- IFT172 (intraflagellar transport 172)
- ICAM2 (intercellular adhesion molecule 2)
- MTMR2 (myotubularin related protein 2)
- E2F3 (E2F transcription factor 3)
- SBF1 (SET binding factor 1)
- CEL (carboxyl ester lipase)
- PICALM (phosphatidylinositol binding clathrin assembly protein)
- PLS3 (plastin 3)
- MAPRE1 (microtubule associated protein RP/EB family member 1)
- PIP5K1A (phosphatidylinositol-4-phosphate 5-kinase type 1 alpha)
- ARPC1B (actin related protein 2/3 complex subunit 1B)
- ASGR1 (asialoglycoprotein receptor 1)
- GJA1 (gap junction protein alpha 1)
- NECTIN1 (nectin cell adhesion molecule 1)
- VANGL2 (VANGL planar cell polarity protein 2)
- PALLD (palladin, cytoskeletal associated protein)
- GBA2 (glucosylceramidase beta 2)
- CRB3 (crumbs cell polarity complex component 3)
- NECTIN3 (nectin cell adhesion molecule 3)
- CDH17 (cadherin 17)
- PAK2 (p21 (RAC1) activated kinase 2)
- CEACAM6 (CEA cell adhesion molecule 6)
- GCFC2 (GC-rich sequence DNA-binding factor 2)
- TJP1 (tight junction protein 1)
- DNM2 (dynamin 2)
- PSPC1 (paraspeckle component 1)
- YES1 (YES proto-oncogene 1, Src family tyrosine kinase)
- DBN1 (drebrin 1)
- GZMH (granzyme H)
- NEUROG3 (neurogenin 3)
- CD79A (CD79a molecule)
- EPS8 (EGFR pathway substrate 8, signaling adaptor)
- ACTB (actin beta)
- VEZT (vezatin, adherens junctions transmembrane protein)
- EPB41L3 (erythrocyte membrane protein band 4.1 like 3)
- CST8 (cystatin 8)
- PALS1 (protein associated with LIN7 1, MAGUK p55 family member)
- SRC (SRC proto-oncogene, non-receptor tyrosine kinase)
- AMHR2 (anti-Mullerian hormone receptor type 2)
- CTNNB1 (catenin beta 1)
- ARPC1A (actin related protein 2/3 complex subunit 1A)
- RAI14 (retinoic acid induced 14)
- CILK1 (ciliogenesis associated kinase 1)
- JAM3 (junctional adhesion molecule 3)
- CDH2 (cadherin 2)
- RNASE1 (ribonuclease A family member 1, pancreatic)
- PKP2 (plakophilin 2)
- PIGR (polymeric immunoglobulin receptor)
- PDLIM1 (PDZ and LIM domain 1)
- ABCG2 (ATP binding cassette subfamily G member 2 (JR blood group))
- EVL (Enah/Vasp-like)
- TES (testin LIM domain protein)
- M6PR (mannose-6-phosphate receptor, cation dependent)
- SORBS1 (sorbin and SH3 domain containing 1)
- ACTG2 (actin gamma 2, smooth muscle)
- ILK (integrin linked kinase)
- ACTR3 (actin related protein 3)
- FOXL2 (forkhead box L2)
- ANPEP (alanyl aminopeptidase, membrane)
- AFDN (afadin, adherens junction formation factor)
- BCAR1 (BCAR1 scaffold protein, Cas family member)
- MKRN2 (makorin ring finger protein 2)
- DPY19L2 (dpy-19 like 2)
- CTTN (cortactin)
- MMP2 (matrix metallopeptidase 2)
- MARK4 (microtubule affinity regulating kinase 4)
- PIGM (phosphatidylinositol glycan anchor biosynthesis class M)
